Disease: combined oxidative phosphorylation deficiency 57
Species: Danio rerio
Database: Alliance of Genome Resources disease annotations
Description: A combined oxidative phosphorylation deficiency that has material basis in compound heterozygous or homozygous mutation in the CRLS1 gene on chromosome 20p12.
Identifier: DOID:0070430
Synonyms: COXPD57
Parent terms: is a autosomal recessive disease; is a combined oxidative phosphorylation deficiency
Evidence codes: IEA electronic annotation

Associated genes (1):
- crls1 (cardiolipin synthase 1): implicated via orthology, IEA based on CRLS1 (Hsa)
